# Encephalomyopathy

Organism: Homo sapiens
Source: Enrichr library Rare Diseases GeneRIF Gene Lists
Set type: genes associated with a disease
Resource: https://www.ncbi.nlm.nih.gov/gene/about-generif

Genes (61):
- ACAD9 (acyl-CoA dehydrogenase family member 9)
- AIFM1 (apoptosis inducing factor mitochondria associated 1)
- BCS1L (BCS1 ubiquinol-cytochrome c reductase complex chaperone)
- CA8 (carbonic anhydrase 8 (inactive))
- CALB1 (calbindin 1)
- COQ2 (coenzyme Q2, polyprenyltransferase)
- COQ4 (coenzyme Q4)
- COQ5 (coenzyme Q5, methyltransferase)
- COX10 (cytochrome c oxidase assembly factor heme A:farnesyltransferase COX10)
- COX15 (cytochrome c oxidase assembly factor COX15)
- COX6B1 (cytochrome c oxidase subunit 6B1)
- FASTKD2 (FASTK mitochondrial RNA regulator 2)
- FASTKD3 (FASTK mitochondrial RNA regulator 3)
- FBXL4 (F-box and leucine rich repeat protein 4)
- FH (fumarate hydratase)
- GFER (growth factor, augmenter of liver regeneration)
- HSPB1 (heat shock protein family B (small) member 1)
- IBA57 (iron-sulfur cluster assembly factor IBA57)
- LARS2 (leucyl-tRNA synthetase 2, mitochondrial)
- MB (myoglobin)
- MRM2 (mitochondrial rRNA methyltransferase 2)
- MT-ATP6 (mitochondrially encoded ATP synthase 6)
- MT-CO1 (mitochondrially encoded cytochrome c oxidase I)
- MT-CO2 (mitochondrially encoded cytochrome c oxidase II)
- MT-CO3 (mitochondrially encoded cytochrome c oxidase III)
- MT-ND1 (mitochondrially encoded NADH dehydrogenase 1)
- MT-ND3 (mitochondrially encoded NADH dehydrogenase 3)
- MT-ND4 (mitochondrially encoded NADH dehydrogenase 4)
- MT-ND5 (mitochondrially encoded NADH dehydrogenase 5)
- MT-TE (mitochondrially encoded tRNA glutamic acid)
- MT-TK (mitochondrially encoded tRNA lysine)
- MT-TL1 (mitochondrially encoded tRNA leucine 1 (UUA/G))
- MT-TR (mitochondrially encoded tRNA arginine)
- MTHFR (methylenetetrahydrofolate reductase)
- MTRFR (mitochondrial translation release factor in rescue)
- NDUFA1 (NADH:ubiquinone oxidoreductase subunit A1)
- NDUFAF4 (NADH:ubiquinone oxidoreductase complex assembly factor 4)
- NDUFS7 (NADH:ubiquinone oxidoreductase core subunit S7)
- NFU1 (NFU1 iron-sulfur cluster scaffold)
- OPA1 (OPA1 mitochondrial dynamin like GTPase)
- PDHB (pyruvate dehydrogenase E1 subunit beta)
- PNPT1 (polyribonucleotide nucleotidyltransferase 1)
- POLG (DNA polymerase gamma, catalytic subunit)
- PPARGC1A (PPARG coactivator 1 alpha)
- PPARGC1B (PPARG coactivator 1 beta)
- RNASEH1 (ribonuclease H1)
- SCO2 (synthesis of cytochrome C oxidase 2)
- SLC25A4 (solute carrier family 25 member 4)
- SUCLA2 (succinate-CoA ligase ADP-forming subunit beta)
- SUCLG1 (succinate-CoA ligase GDP/ADP-forming subunit alpha)
- SURF1 (SURF1 cytochrome c oxidase assembly factor)
- TARS2 (threonyl-tRNA synthetase 2, mitochondrial)
- TMEM65 (transmembrane protein 65)
- TNF (tumor necrosis factor)
- TNFRSF1A (TNF receptor superfamily member 1A)
- TNFRSF1B (TNF receptor superfamily member 1B)
- TRMU (tRNA mitochondrial 2-thiouridylase)
- TSFM (Ts translation elongation factor, mitochondrial)
- TTC19 (tetratricopeptide repeat domain 19)
- TYMP (thymidine phosphorylase)
- WARS2 (tryptophanyl tRNA synthetase 2, mitochondrial)
